Cell type: T cell, Skin, Langerhans cell histiocytosis
Species: Homo sapiens
Database: CellMarker 2.0
Cell Ontology: CL:0000084
Papers: Transcriptomic landscape of circulating mononuclear phagocytes in Langerhans cell histiocytosis at the single-cell level. Blood 2021 (PMID 34132762)
Tissue: Skin
Condition: Langerhans cell histiocytosis

Marker genes (2):
- CD2 (CD2 molecule): experiment (PMID 34132762)
- CD3E (CD3 epsilon subunit of T-cell receptor complex): experiment (PMID 34132762)
